Structure: ABplpappp
Species: Caenorhabditis elegans
Database: Alliance of Genome Resources curated wild-type expression
Description: embryonic cell
Identifier: WBbt:0006390
Parent terms: is a embryonic cell

Genes expressed here (6):
- hlh-2 (Helix-loop-helix protein hlh-2): (Nematoda Life Stage, immunohistochemistry) PMID:9187144
- ten-1 (EGF-like domain-containing protein;Teneurin-1;Tox-GHH domain-containing protein): (Nematoda Life Stage, in situ reporter) PMID:15936327
- pes-1 (Forkhead box protein pes-1): (Nematoda Life Stage, in situ reporter) PMID:8162851
- egl-18 (Putative transcription factor egl-18): (Nematoda Life Stage, in situ reporter) PMID:11532911
- elt-6 (Transcription factor elt-6): (Nematoda Life Stage, in situ reporter) PMID:11532911
- pal-1 (Homeobox protein pal-1): (Nematoda Life Stage, immunohistochemistry) PMID:11133155
